Transcription factor: FOXE3 (forkhead box E3)
Species: Homo sapiens
Database: ChEA3 tissue library, brain
Content: genes co-expressed with the factor in samples of this tissue

Co-expressed genes (300):
HAND1, KRT8, KRT18, MCRIP2P2, KANK4, RHOXF1P1, CDH3, CDH1, MYL7, AIFM1P1, GATA3, ARB2BP, DSP, HSPG2, BNC1, GLOD5, GABRP, IGF2, CLDN6, PRR15, VGLL1, HAPLN1, TPM1, TNFSF8, SLC2A3,
SPINT1, CTSV, EPAS1, WNT6, LAMA5, PKP2, FAHD2P1, LYPLA1P2, KRT19, VTCN1, ANO9, PAPPA2, H1-7, SLC7A5, ANXA3, ANKRD63, LYPD6B, ESRP1, CPZ, FREM2, CTB-60B18.22, GRHL2, RHOXF1P3, RBBP8NL, SACK1B,
ITGB6, SP6, RP11-342M1.7, FBN3, AHNAK, GDF6, PTPRF, PRSS8, CDC42BPG, PKP3, ENPEP, CTB-60B18.23, RHOXF1P2, CHST13, BCAM, KRT18P28, NBEAL2, KDF1, CAPN6, PRTG, EPS8L2, CH17-38B12.4, FIGNL2, AP1M2, LRP2,
TINAGL1, CRYBG2, ZBED2, ACTC1, IGHE, F11R, LRATD2, DAG1, EPCAM, KRTAP21-1, ADAMTSL4, RP11-561N12.8, CLDN7, ITGA9, TRAV8-3, ISYNA1, DEFT1P2, JUP, WDR86, CGN, MDK, CDX2, PPL, DSG2, COL18A1,
RP11-541E12.1, UTS2R, MYO1D, CGB7, PRAG1, AFAP1L2, RP11-216N14.10, LRRN4, RP11-589M4.4, ARHGEF34P, SSX4, SSX4B, PTK7, KRT18P8, TBX3, FLNB, MMP23A, AMOT, RP11-761N21.2, MMP9, RFX6, SLC27A6, TRAV8-6, SACK1H, DSC2,
RP11-74D7.1, LAMB1, CRISP3, CDC50B, HSD3B1, PRSS22, SLCO2A1, SPINT2, YAP1, SMTNL2, AP000619.6, PODXL, ST14, COL5A1, HPGD, COL2A1, JPH2, MFSD6L, KCNK5, NPBWR1, SLC7A2, TRAV37, DACT1, ADAMTS18, TEAD3,
NLRP7, KB-1269D1.8, KRT8P1, OR7E122P, LRRC32, COL12A1, NHSL3, TJP3, RAB25, FBLN1, PEAR1, ARSI, GLB1, PERP, TMEM88, OVOL1, LSR, ARHGEF5, VIT, CST6, TRIM28, BAMBI, CTAGE8, NDST1, ARID3B,
CTD-3074O7.7, OR7E129P, ARHGAP28, FBXL21P, FASN, SEPTIN9, IGFBP3, S100A11, NECTIN2, AC104389.31, FRAS1, SH2D4A, TNFSF15, PRSS12, SEMA3F, CNOT12, RP11-335M9.1, AC010975.2, TJP2, PGLYRP4, EDDM3A, SBK2, HAND2, P2RY2, CARD11,
CLDN23, GREB1L, PIEZO1, RBPMS, ARID3A, FERMT1, DNTT, GATA6, OR52H2P, CYBA, GRB7, MXRA5, LMNB2, CCN4, HMGA1, ZNF703, PBX2, CASR, LIN28A, AC069513.1, TGM2, CREB3L2, CRYGN, CARM1, COL17A1,
GALNT3, IRF6, AMOTL2, MTND6P21, MPZL1, TBC1D1, MYL9, LCP1, HEPH, RAVER1, PRKCSH, TBC1D3K, STK26, AGRN, KRT18P11, ADGRG6, CRIP3, KLRC4-KLRK1, FURIN, ERRFI1, SF3A2, CNN2, BCL9L, PUDPP1, LMNTD2,
TFAP2A, FLNC, TMEM54, MAN1A1, KRT8P45, CAPN2, TNFRSF21, SRC, BMF, MYH9, MAZ, KIAA1217, ERVV-2, POLE, PLSCR5, CPSF1, CDH24, NYNRIN, MXRA8, PRRT4, FN1, CTAGE4, CAPN1, MME, HTR3E,
FLNA, ODAM, PAGE4, NUP210, COL26A1, DENND1C, SLC38A1, ACTN1, POGLUT3, PDLIM1, ATP11A, KLHL31, ACTN4, FSTL1, ROR1, HNRNPL, RP11-241F15.5, RBMS1, ATXN2L, LAMA1, MZT1P1, CHTF18, BMP4, KHSRP, RAD23B
